# RNA polymerase II CTD heptapeptide repeat S2 phosphatase activity

Organism: Canis lupus familiaris
Source: Gene Ontology annotations
Aspect: molecular function
Evidence codes: IEA electronic annotation

Catalysis of the reaction: RNA polymerase II large subunit CTD heptapeptide repeat--phospho-L-serine (consensus YSPTSPS)(position 2) + H2O = RNA polymerase II large subunit + phosphate.

Genes annotated directly (1):
- PPP2CA (protein phosphatase 2 catalytic subunit alpha): enables, IEA

Identifier: GO:0180006
Synonyms: RNA polymerase II C-terminal domain S2 phosphatase activity
Parent terms: is a RNA polymerase II CTD heptapeptide repeat phosphatase activity
